# dorsal pharyngeal muscle

Organism: Drosophila melanogaster
Source: Alliance of Genome Resources curated wild-type expression
Further genes annotated only to more specific terms: 463

Vertically oriented muscle of the larva that inserts into the dorsal arm of the cephalopharyngeal skeleton (Jurgens et al., 1986). Contraction of the cibarial dilator muscles increases the volume of the pharynx (Jurgens et al., 1986).

Genes expressed here (1):
- Dscam1 (Down syndrome cell adhesion molecule 1): (embryonic stage 17, immunohistochemistry) PMID:36454543; (embryonic stage 16, immunohistochemistry) PMID:36454543

Identifier: FBbt:00058320
Synonyms: DPM; larval CDM; larval cibarial dilator muscle
Parent terms: is a pharyngeal muscle
Child terms with annotated genes: dorsal pharyngeal muscle cell (463)
